Organism: Sus scrofa
Source: Gene Ontology annotations
Aspect: molecular function
Evidence codes: IEA electronic annotation

Genes annotated directly (1):
- ALDH3A2: enables, IEA

GO term: farnesal dehydrogenase (NAD+) activity
Catalysis of the reaction: (2E,6E)-farnesal + NAD+ + H2O = (2E,6E)-farnesoate + NADH + 2 H+.
Identifier: GO:0120553
Parent terms: is a aldehyde dehydrogenase (NAD+) activity
